Organism: Xenopus laevis
Source: Alliance of Genome Resources disease annotations
Evidence codes: IEA electronic annotation

Associated genes (8):
- amn.L (amnion associated transmembrane protein L homeolog): implicated via orthology, IEA based on AMN (Hsa)
- dhfr.L (dihydrofolate reductase L homeolog): implicated via orthology, IEA based on DHFR (Hsa)
- slc19a1.L (solute carrier family 19 (folate transporter), member 1 L homeolog): implicated via orthology, IEA based on SLC19A1 (Hsa)
- slc19a2.L (solute carrier family 19 member 2 L homeolog): implicated via orthology, IEA based on SLC19A2 (Hsa)
- slc19a2.S (solute carrier family 19 member 2 S homeolog): implicated via orthology, IEA based on SLC19A2 (Hsa)
- slc19a3.2.L (solute carrier family 19 member 3 gene 2 L homeolog): implicated via orthology, IEA based on SLC19A2 (Hsa)
- tcn2.L (transcobalamin 2 L homeolog): implicated via orthology, IEA based on TCN2 (Hsa)
- tcn2.S (transcobalamin 2 S homeolog): implicated via orthology, IEA based on TCN2 (Hsa)

Further genes annotated to more specific terms (3):
mtrr.L cblif.L mthfd1.L

Disease: megaloblastic anemia
A macrocytic anemia that is characterized by inhibition of DNA synthesis during red blood cell production.
Identifier: DOID:13382
Synonyms: megaloblastic anaemia; megaloblastic anemias; recessive hereditary megaloblastic anaemia 1
Parent terms: is a macrocytic anemia
Child terms with annotated genes: combined immunodeficiency and megaloblastic anemia with or without hyperhomocysteinemia (1); thiamine-responsive megaloblastic anemia syndrome (3); pernicious anemia (1); Homocystinuria-Megaloblastic Anemia (1)
